# increased microglial cell activation

Organism: Rattus norvegicus
Source: Rat Genome Database, Mammalian Phenotype annotations

increase in the change in morphology and behavior of a microglial cell resulting from exposure to a cytokine, chemokine, cellular ligand, or soluble factor, during the maturation to the fully active phagocytic form

Genes whose perturbation gives this phenotype (1):
- Atm (ATM serine/threonine kinase): PMID:28007901

Identifier: MP:0020448
Parent terms: is a abnormal microglial cell activation
